Gene set: cholecystolithiasis
Species: Homo sapiens
Database: Harmonizome dataset GWASdb SNP-Disease Associations
Link: http://jjwanglab.org/gwasdb/gwasdb2/gwasdb2/go_trait/DOID:11151
Set type: disease
Association: gene-disease associations by manual GWAS curation
Measurement: genetic association by data aggregation from genome-wide association and other genetic association studies

Genes (112):
- ABCG8 (ATP binding cassette subfamily G member 8)
- DACH1 (dachshund family transcription factor 1)
- MYPN (myopalladin)
- CA10 (carbonic anhydrase 10 (inactive))
- TANC1 (tetratricopeptide repeat, ankyrin repeat and coiled-coil containing 1)
- L3MBTL4 (L3MBTL histone methyl-lysine binding protein 4)
- MYO10 (myosin X)
- GNA14 (G protein subunit alpha 14)
- FRMD4A (FERM domain containing 4A)
- TNC (tenascin C)
- STX12 (syntaxin 12)
- BAZ2B (bromodomain adjacent to zinc finger domain 2B)
- GUSBP11 (GUSB pseudogene 11)
- HMCN1 (hemicentin 1)
- LOC729296 (uncharacterized LOC729296)
- SH2D4B (SH2 domain containing 4B)
- SGCZ (sarcoglycan zeta)
- APP (amyloid beta precursor protein)
- LRRC69 (leucine rich repeat containing 69)
- ZC3H12D (zinc finger CCCH-type containing 12D)
- NOTCH4 (notch receptor 4)
- CUBN (cubilin)
- ARNT2 (aryl hydrocarbon receptor nuclear translocator 2)
- SLC39A11 (solute carrier family 39 member 11)
- DDX21 (DExD-box helicase 21)
- PDIA5 (protein disulfide isomerase family A member 5)
- SEMA6A (semaphorin 6A)
- KANK1 (KN motif and ankyrin repeat domains 1)
- TFCP2L1 (transcription factor CP2 like 1)
- CELF2 (CUGBP Elav-like family member 2)
- RHBDL3 (rhomboid like 3)
- NTRK2 (neurotrophic receptor tyrosine kinase 2)
- UST (uronyl 2-sulfotransferase)
- ST6GAL2 (ST6 beta-galactoside alpha-2,6-sialyltransferase 2)
- GLIS3 (GLIS family zinc finger 3)
- TAB2 (TGF-beta activated kinase 1 (MAP3K7) binding protein 2)
- CPA6 (carboxypeptidase A6)
- BIN2 (bridging integrator 2)
- FHAD1 (forkhead associated phosphopeptide binding domain 1)
- NALF1 (NALCN channel auxiliary factor 1)
- DNAAF9 (dynein axonemal assembly factor 9)
- SCML4 (Scm polycomb group protein like 4)
- ITPR1 (inositol 1,4,5-trisphosphate receptor type 1)
- ACER2 (alkaline ceramidase 2)
- CCDC38 (coiled-coil domain containing 38)
- SESTD1 (SEC14 and spectrin domain containing 1)
- LPIN2 (lipin 2)
- MAPRE3 (microtubule associated protein RP/EB family member 3)
- CIITA (class II major histocompatibility complex transactivator)
- PTPRT (protein tyrosine phosphatase receptor type T)
- GFOD1 (Gfo/Idh/MocA-like oxidoreductase domain containing 1)
- OTOA (otoancorin)
- DPYSL5 (dihydropyrimidinase like 5)
- CNTN6 (contactin 6)
- CFAP144 (cilia and flagella associated protein 144)
- REV3L (REV3 like, DNA directed polymerase zeta catalytic subunit)
- PCBP3 (poly(rC) binding protein 3)
- PHACTR3 (phosphatase and actin regulator 3)
- PVT1 (Pvt1 oncogene)
- TTL (tubulin tyrosine ligase)
- GCOM1 (GCOM1, MYZAP-POLR2M combined locus)
- GPM6A (glycoprotein M6A)
- RYR2 (ryanodine receptor 2)
- UNC93B1 (unc-93B1 regulator of TLR signaling)
- LMAN1 (lectin, mannose binding 1)
- PLCL1 (phospholipase C like 1 (inactive))
- RMND5B (required for meiotic nuclear division 5 homolog B)
- SSBP3 (single stranded DNA binding protein 3)
- SEMA5A (semaphorin 5A)
- JAZF1 (JAZF zinc finger 1)
- IRF2 (interferon regulatory factor 2)
- TUFT1 (tuftelin 1)
- ASIC2 (acid sensing ion channel subunit 2)
- DLEU7 (deleted in lymphocytic leukemia 7)
- MAK16 (MAK16 homolog)
- CNTFR (ciliary neurotrophic factor receptor)
- CTNND2 (catenin delta 2)
- CORO2A (coronin 2A)
- CALCRL (calcitonin receptor like receptor)
- ITGA5 (integrin subunit alpha 5)
- CLMP (CXADR like cell adhesion molecule)
- NDUFC2-KCTD14 (NDUFC2-KCTD14 readthrough)
- LPP (LIM domain containing preferred translocation partner in lipoma)
- CBLB (Cbl proto-oncogene B)
- MPP4 (MAGUK p55 scaffold protein 4)
- DRC3 (dynein regulatory complex subunit 3)
- ARHGAP12 (Rho GTPase activating protein 12)
- ATG10 (autophagy related 10)
- ULK4 (unc-51 like kinase 4)
- WWTR1 (WW domain containing transcription regulator 1)
- GLI2 (GLI family zinc finger 2)
- KDSR (3-ketodihydrosphingosine reductase)
- EFNA5 (ephrin A5)
- MORC1 (MORC family CW-type zinc finger 1)
- GRID1 (glutamate ionotropic receptor delta type subunit 1)
- EPHB2 (EPH receptor B2)
- ZNF841 (zinc finger protein 841)
- CES1P2 (carboxylesterase 1 pseudogene 2)
- SLCO1B7 (solute carrier organic anion transporter family member 1B7 (putative))
- TMEM163 (transmembrane protein 163)
- HDAC9 (histone deacetylase 9)
- CTSF (cathepsin F)
- SYT9 (synaptotagmin 9)
- IL4R (interleukin 4 receptor)
- EIF4E3 (eukaryotic translation initiation factor 4E family member 3)
- ANKS1A (ankyrin repeat and sterile alpha motif domain containing 1A)
- ACE (angiotensin I converting enzyme)
- B3GAT1-DT (B3GAT1 divergent transcript)
- TSHR (thyroid stimulating hormone receptor)
- RNF150 (ring finger protein 150)
- E2F3 (E2F transcription factor 3)
- LRRC4C (leucine rich repeat containing 4C)
